ranitidine
Homo sapiens, DSigDB

Evidence: text mining of abstracts

Genes named with it (25):
- ACHE (acetylcholinesterase (Yt blood group)): PMID 23050896, 23061278, 21106907, 24136594, 23244429, 22611016
- AKR1B1 (aldo-keto reductase family 1 member B): PMID 22823474, 23298396, 23773348, 24419309, 22766508, 20026516
- ARSA (arylsulfatase A): PMID 24627872, 23997475, 24639839, 23633858, 21526052, 21958025
- ATP4A (ATPase H+/K+ transporting subunit alpha): PMID 22417019, 24502186, 21116686, 22727972, 22345061, 21575703
- AWAT2 (acyl-CoA wax alcohol acyltransferase 2): PMID 21811797, 21593720, 21591321, 21468614, 23720078
- BBS9 (Bardet-Biedl syndrome 9): PMID 24482769, 20849063, 21185563, 21890296, 21320050, 21486526
- CDT1 (chromatin licensing and DNA replication factor 1): PMID 23331900, 23331900, 24709712, 22428763, 21382460, 21382460
- CYGB (cytoglobin): PMID 20504256, 19500799, 21999760, 21332315, 21691803, 23242004
- CYP2B6 (cytochrome P450 family 2 subfamily B member 6): PMID 20723094, 19500799, 23099620, 23242004, 21149643, 23588782
- CYP2C8 (cytochrome P450 family 2 subfamily C member 8): PMID 21729116, 20456744, 20354688, 21140323, 20723094, 23497674
- DDR2 (discoidin domain receptor tyrosine kinase 2): PMID 23751284, 21771283, 21771283, 21698474, 23885348, 24564032
- DHX8 (DEAH-box helicase 8): PMID 21922515, 21683759, 19891965, 20826178, 19907186, 21689731
- FLVCR1 (FLVCR choline and heme transporter 1): PMID 23633858, 20209409, 22580860, 20186437, 20582749, 21468614
- HBB (hemoglobin subunit beta): PMID 23428887, 21477212, 25097423, 22564358, 21784438
- HLP (hyperkeratosis lenticularis perstans): PMID 22081534, 20716581, 23099620, 23242004, 22148986, 22673786
- HRH2 (histamine receptor H2): PMID 22779803, 24530738, 20433225, 20978762, 19907186, 21689731
- HRH4 (histamine receptor H4): PMID 24530738, 22793375, 21689731, 21554104, 20869857
- IL6 (interleukin 6): PMID 22778699, 22778699, 20854662, 20514780, 21448308, 24250536
- MPO (myeloperoxidase): PMID 24023490, 22486445, 21800503, 20638261, 24068264
- NHS (NHS actin remodeling regulator): PMID 23752575, 22049620, 20178405, 22589703, 24377678, 21533716
- OPRM1 (opioid receptor mu 1): PMID 24709712, 23476683, 21837673, 24950410, 24624916, 24965165
- P2RY2 (purinergic receptor P2Y2): PMID 23102445, 21492191, 19969018, 24423243, 22575568
- PPIG (peptidylprolyl isomerase G): PMID 20305307, 20723094, 21149643, 24431005, 23946123, 23454087
- SLC7A1 (solute carrier family 7 member 1): PMID 24977051, 22581435, 24993120, 22022004, 20673173, 22790701
- TNF (tumor necrosis factor): PMID 20854662, 22128450, 22417016, 21688658, 23145506, 22793375
